# multinodular goiter

Organism: Homo sapiens
Source: Harmonizome dataset DISEASES Text-mining Gene-Disease Association Evidence Scores
Set type: disease
Association: gene-disease associations from automated text-mining of biomedical literature
Measurement: association by text-mining

A goiter characterized by a multinodular enlargement of the thyroid gland. (Human Disease Ontology, DOID_0050489)

Genes (81):
- TG (thyroglobulin)
- TSHR (thyroid stimulating hormone receptor)
- TPO (thyroid peroxidase)
- TRH (thyrotropin releasing hormone)
- CALCA (calcitonin related polypeptide alpha)
- PTH (parathyroid hormone)
- DICER1 (dicer 1, ribonuclease III)
- LYPD1 (LY6/PLAUR domain containing 1)
- NAALADL1 (N-acetylated alpha-linked acidic dipeptidase like 1)
- UNG (uracil DNA glycosylase)
- TDG (thymine DNA glycosylase)
- RET (ret proto-oncogene)
- KRT19 (keratin 19)
- SLC26A4 (solute carrier family 26 member 4)
- SEM1 (SEM1 26S proteasome subunit)
- LGALS3 (galectin 3)
- CYS1 (cystin 1)
- GNAS (GNAS complex locus)
- NKX2-1 (NK2 homeobox 1)
- PSME3 (proteasome activator subunit 3)
- GNAI3 (G protein subunit alpha i3)
- SERP1 (stress associated endoplasmic reticulum protein 1)
- PTEN (phosphatase and tensin homolog)
- NR2F6 (nuclear receptor subfamily 2 group F member 6)
- PAAF1 (proteasomal ATPase associated factor 1)
- MIR222 (microRNA 222)
- RXRB (retinoid X receptor beta)
- SLC6A7 (solute carrier family 6 member 7)
- PROK1 (prokineticin 1)
- CXCL10 (C-X-C motif chemokine ligand 10)
- CITED1 (Cbp/p300 interacting transactivator with ED-rich tail 1)
- MCM3 (minichromosome maintenance complex component 3)
- PCSK2 (proprotein convertase subtilisin/kexin type 2)
- TRIB1 (tribbles pseudokinase 1)
- SLC5A5 (solute carrier family 5 member 5)
- SEL1L (SEL1L adaptor subunit of SYVN1 ubiquitin ligase)
- ACAP3 (ArfGAP with coiled-coil, ankyrin repeat and PH domains 3)
- THEM5 (thioesterase superfamily member 5)
- CHST14 (carbohydrate sulfotransferase 14)
- CD3D (CD3 delta subunit of T-cell receptor complex)
- PAX8 (paired box 8)
- TNS1 (tensin 1)
- SHBG (sex hormone binding globulin)
- PRDM16 (PR/SET domain 16)
- CTSB (cathepsin B)
- IL16 (interleukin 16)
- PROK2 (prokineticin 2)
- FLNB (filamin B)
- LGALS3BP (galectin 3 binding protein)
- CLEC4C (C-type lectin domain family 4 member C)
- CCL13 (C-C motif chemokine ligand 13)
- BGLAP (bone gamma-carboxyglutamate protein)
- ID4 (inhibitor of DNA binding 4)
- CXCL14 (C-X-C motif chemokine ligand 14)
- DYNLT1 (dynein light chain Tctex-type 1)
- SST (somatostatin)
- HLA-DRB1 (major histocompatibility complex, class II, DR beta 1)
- IGF1 (insulin like growth factor 1)
- TXNRD2 (thioredoxin reductase 2)
- ID3 (inhibitor of DNA binding 3)
- CP (ceruloplasmin)
- GPX5 (glutathione peroxidase 5)
- GPX4 (glutathione peroxidase 4)
- HNMT (histamine N-methyltransferase)
- GPX1 (glutathione peroxidase 1)
- PRDX2 (peroxiredoxin 2)
- CDIPT (CDP-diacylglycerol--inositol 3-phosphatidyltransferase)
- CD40 (CD40 molecule)
- TGFB1 (transforming growth factor beta 1)
- SMUG1 (single-strand-selective monofunctional uracil-DNA glycosylase 1)
- FASLG (Fas ligand)
- ENPP2 (ectonucleotide pyrophosphatase/phosphodiesterase 2)
- ID2 (inhibitor of DNA binding 2)
- PHB1 (prohibitin 1)
- TPT1 (tumor protein, translationally-controlled 1)
- CLEC3A (C-type lectin domain family 3 member A)
- CLEC2B (C-type lectin domain family 2 member B)
- SERPINB6 (serpin family B member 6)
- SOD2 (superoxide dismutase 2)
- MYCL (MYCL proto-oncogene, bHLH transcription factor)
- MIR221 (microRNA 221)
